alveolar soft part sarcoma
Homo sapiens, Harmonizome dataset DISEASES Text-mining Gene-Disease Association Evidence Scores

A soft tissue cancer that is a slow growing tumor of an unknown origin that effects children and effects young adults. (Human Disease Ontology, DOID_4239)

Set type: disease
Association: gene-disease associations from automated text-mining of biomedical literature
Measurement: association by text-mining

Genes (72):
TFE3, ASPSCR1, MYOD1, MB, PRCC, PSMC2, TRIM63, ENO2, MITF, ANGPTL2, TFEB, NTSR2, NMRK2, MYOG, CTAG1A, CTAG1B, CTSK, CLEC18C, CLEC18A, SLC16A1, PCSK1, NONO, PSMA4, MDK, ADAM9,
TFEC, ANGPTL4, BHLHE41, CYP17A1, MYF6, SYP, SMARCB1, ENO3, MLANA, TMBIM4, TCF3, UPP1, ECM1, POSTN, JAZF1, BSG, SUZ12, MET, CXADR, CTNS, SSX1, MYF5, SS18, CLTC, PDYN,
NGFR, TP53, SRF, REEP5, ANO1, ARG1, NR5A1, MFGE8, SOX10, KDR, TIMP2, FLI1, IGF1R, B3GAT1, AMACR, DES, CD34, ANG, F8, GFAP, CD99, FLT1
